# Aplasia/Hypoplasia involving the pelvis

Organism: Homo sapiens
Source: DisGeNET, all sources
Class: Finding

Score 0.1 to 0.3 (8):
CRMP1, EVC, WNT3, WNT7A, KIAA0586, KIAA0753, DYNC2H1, RSPO2

UMLS: C4024597
